Gene class: Elevated expression in Early primary spermatocytes (cell type) (part 1 of 2)
Species: Homo sapiens
Database: Human Protein Atlas

Genes (904):
- CENPH (centromere protein H): (cell type enhanced, 307.5 nCPM)
- SPDYE10: (cell type enhanced, 19.9 nCPM)
- SPATC1: (group enriched, 311.9 nCPM)
- FIGNL1: (cell type enhanced, 42.7 nCPM)
- RUMY2: (cell type enhanced, 10.9 nCPM)
- LCE3A: (cell type enhanced, 2.7 nCPM)
- ZCWPW1: (cell type enriched, 1351.6 nCPM)
- ATP8B3: (cell type enhanced, 14.8 nCPM)
- COX7B2: (cell type enhanced, 221.5 nCPM)
- BRCA1: (cell type enhanced, 211.2 nCPM)
- ZFR2: (cell type enhanced, 63.9 nCPM)
- C18orf63: (cell type enriched, 239.6 nCPM)
- SAYSD1: (cell type enhanced, 86.4 nCPM)
- CTAG2: (cell type enhanced, 35.6 nCPM)
- RFC4: (cell type enhanced, 99.1 nCPM)
- CHEK1 (checkpoint kinase 1): (cell type enhanced, 87.2 nCPM)
- STRIP2: (cell type enhanced, 213.7 nCPM)
- GAB4: (cell type enhanced, 3.8 nCPM)
- KIF24: (cell type enhanced, 46.0 nCPM)
- NKX2-4: (cell type enhanced, 3.9 nCPM)
- CKLF (chemokine like factor): (cell type enhanced, 186.0 nCPM)
- ZCRB1: (cell type enhanced, 332.0 nCPM)
- TAF5: (cell type enhanced, 71.9 nCPM)
- RAD51C: (cell type enhanced, 164.8 nCPM)
- BUB1B: (cell type enhanced, 64.0 nCPM)
- DEPDC1B: (cell type enhanced, 71.6 nCPM)
- CSNK1A1L: (group enriched, 8.3 nCPM)
- RNASE10: (cell type enhanced, 1.5 nCPM)
- NUDT17: (cell type enhanced, 12.3 nCPM)
- SYN2: (cell type enhanced, 153.0 nCPM)
- MBD3L3: (cell type enhanced, 4.0 nCPM)
- VRTN: (cell type enhanced, 5.8 nCPM)
- ENSG00000289690: (cell type enhanced, 10.2 nCPM)
- NUP210L: (cell type enhanced, 107.5 nCPM)
- EXD1: (group enriched, 50.5 nCPM)
- DMC1: (cell type enriched, 269.5 nCPM)
- DCAF8L1: (group enriched, 11.0 nCPM)
- HSPA2: (cell type enhanced, 453.3 nCPM)
- GLB1L3: (cell type enhanced, 11.1 nCPM)
- CENPN: (cell type enhanced, 66.5 nCPM)
- CCDC172 (coiled-coil domain containing 172): (cell type enhanced, 129.8 nCPM)
- CACNG8 (calcium voltage-gated channel auxiliary subunit gamma 8): (cell type enhanced, 21.0 nCPM)
- POU4F1: (cell type enhanced, 2.8 nCPM)
- DYNLT2B: (group enriched, 347.0 nCPM)
- CT47B1 (cancer/testis antigen family 47 member B1): (cell type enriched, 120.7 nCPM)
- GAGE1: (group enriched, 54.0 nCPM)
- TTC32: (cell type enhanced, 102.9 nCPM)
- SLC4A1AP: (cell type enhanced, 147.9 nCPM)
- NDUFA7: (group enriched, 6.0 nCPM)
- AK9: (cell type enhanced, 252.9 nCPM)
- OTP: (group enriched, 6.4 nCPM)
- CACNA1B: (cell type enhanced, 154.5 nCPM)
- MAGEB6: (cell type enhanced, 29.8 nCPM)
- ANKRD18A: (cell type enhanced, 79.0 nCPM)
- DNAH8: (cell type enhanced, 66.0 nCPM)
- SHCBP1: (cell type enhanced, 42.9 nCPM)
- EIF2S3B: (cell type enhanced, 13.8 nCPM)
- PAGE5: (group enriched, 169.8 nCPM)
- IGFL2: (cell type enhanced, 7.2 nCPM)
- SYCP3: (cell type enhanced, 995.5 nCPM)
- CCDC150: (cell type enhanced, 43.3 nCPM)
- RAD54B: (cell type enhanced, 22.2 nCPM)
- SGO2: (cell type enhanced, 267.6 nCPM)
- MYT1L: (cell type enhanced, 259.2 nCPM)
- TSPY2: (group enriched, 14.1 nCPM)
- ZNF732 (zinc finger protein 732): (cell type enhanced, 27.7 nCPM)
- LRRC36: (cell type enhanced, 169.8 nCPM)
- OR52E5: (cell type enhanced, 3.7 nCPM)
- ZNF318: (cell type enhanced, 120.5 nCPM)
- CCDC88A: (cell type enhanced, 518.3 nCPM)
- AUNIP: (cell type enhanced, 81.1 nCPM)
- FMR1NB (FMR1 neighbor): (group enriched, 648.3 nCPM)
- CDK11A: (cell type enhanced, 48.8 nCPM)
- IER3IP1: (cell type enhanced, 40.8 nCPM)
- H2BW2: (group enriched, 11.2 nCPM)
- WFDC3: (cell type enhanced, 57.2 nCPM)
- EXO1: (cell type enhanced, 18.2 nCPM)
- RBM17: (cell type enhanced, 330.9 nCPM)
- WDR76: (cell type enhanced, 56.1 nCPM)
- SYCE3 (synaptonemal complex central element protein 3): (cell type enhanced, 397.8 nCPM)
- TESMIN: (cell type enhanced, 131.9 nCPM)
- THAP8: (cell type enhanced, 25.6 nCPM)
- CCNE2: (cell type enhanced, 90.0 nCPM)
- BOLL: (group enriched, 217.2 nCPM)
- TTC9B: (cell type enhanced, 12.6 nCPM)
- RAD51AP2: (cell type enriched, 511.0 nCPM)
- TSPYL6: (cell type enhanced, 29.1 nCPM)
- ZNF574: (cell type enhanced, 133.2 nCPM)
- LRRCC1: (cell type enhanced, 109.5 nCPM)
- PABPC1L2B: (cell type enhanced, 1.9 nCPM)
- CFAP298: (cell type enhanced, 99.2 nCPM)
- TIMM10B: (cell type enhanced, 5.2 nCPM)
- PNMA8A: (cell type enhanced, 29.8 nCPM)
- ZW10: (cell type enhanced, 63.4 nCPM)
- PKDREJ: (cell type enhanced, 4.3 nCPM)
- RIBC2 (RIB43A domain with coiled-coils 2): (cell type enhanced, 56.6 nCPM)
- ZNF583: (cell type enhanced, 36.7 nCPM)
- SSX1: (group enriched, 38.0 nCPM)
- GAGE10: (cell type enhanced, 9.9 nCPM)
- AADAT: (cell type enhanced, 40.7 nCPM)
- CDCA2: (cell type enhanced, 53.5 nCPM)
- OTULINL: (cell type enhanced, 142.0 nCPM)
- ZNF99: (cell type enhanced, 48.0 nCPM)
- IL5 (interleukin 5): (cell type enhanced, 12.4 nCPM)
- MELK: (cell type enhanced, 76.6 nCPM)
- PLEKHG4: (cell type enhanced, 40.2 nCPM)
- MGAT4D: (cell type enhanced, 62.8 nCPM)
- ZNF624: (cell type enhanced, 23.7 nCPM)
- KIF11: (cell type enhanced, 69.6 nCPM)
- FAM53A: (cell type enhanced, 30.9 nCPM)
- USP29: (cell type enhanced, 6.9 nCPM)
- SAC3D1: (cell type enhanced, 101.8 nCPM)
- NRXN2: (cell type enhanced, 107.7 nCPM)
- ERI2: (cell type enhanced, 102.1 nCPM)
- ALG10: (cell type enhanced, 14.9 nCPM)
- TLX2: (cell type enhanced, 9.8 nCPM)
- C9orf57 (chromosome 9 open reading frame 57): (cell type enhanced, 7.6 nCPM)
- ENSG00000290217: (group enriched, 56.9 nCPM)
- FIRRM: (cell type enhanced, 77.9 nCPM)
- GBX1: (group enriched, 134.6 nCPM)
- CDC25C: (cell type enhanced, 72.2 nCPM)
- KIF14: (cell type enhanced, 57.5 nCPM)
- C5orf47: (cell type enhanced, 574.9 nCPM)
- GLOD5 (glyoxalase domain containing 5): (cell type enhanced, 18.5 nCPM)
- HAUS8: (cell type enhanced, 53.4 nCPM)
- ACD: (cell type enhanced, 54.6 nCPM)
- DNMT1: (cell type enhanced, 285.0 nCPM)
- CCP110: (cell type enhanced, 181.7 nCPM)
- CCDC74B: (cell type enhanced, 60.8 nCPM)
- TKTL1: (group enriched, 371.4 nCPM)
- DNAAF8 (dynein axonemal assembly factor 8): (cell type enhanced, 45.0 nCPM)
- PPM1E (protein phosphatase, Mg2+/Mn2+ dependent 1E): (cell type enhanced, 438.3 nCPM)
- PSMC3IP: (cell type enhanced, 110.0 nCPM)
- ENSG00000256825: (cell type enhanced, 5.9 nCPM)
- CCDC38: (cell type enhanced, 36.5 nCPM)
- TXNRD3: (cell type enhanced, 115.6 nCPM)
- TSNAXIP1: (cell type enhanced, 35.0 nCPM)
- FBXO48 (F-box protein 48): (cell type enhanced, 23.3 nCPM)
- BIRC5: (cell type enhanced, 111.0 nCPM)
- DZIP3: (cell type enhanced, 416.4 nCPM)
- PRR23A: (cell type enhanced, 29.7 nCPM)
- KNL1 (kinetochore scaffold 1): (cell type enhanced, 498.2 nCPM)
- KIF18A: (cell type enhanced, 94.6 nCPM)
- SYNGR4: (cell type enhanced, 197.9 nCPM)
- FBXO5: (cell type enhanced, 46.8 nCPM)
- INCA1: (cell type enhanced, 254.0 nCPM)
- ZBTB45: (cell type enhanced, 32.9 nCPM)
- SYCP2: (cell type enhanced, 515.3 nCPM)
- HESX1: (cell type enhanced, 76.4 nCPM)
- TDRD12: (cell type enhanced, 107.1 nCPM)
- HENMT1: (cell type enhanced, 150.0 nCPM)
- SLX4: (cell type enhanced, 25.2 nCPM)
- C14orf39: (cell type enhanced, 247.8 nCPM)
- HTRA2: (cell type enhanced, 68.8 nCPM)
- MEIG1: (cell type enhanced, 19.0 nCPM)
- MEI4: (cell type enhanced, 36.3 nCPM)
- CSE1L: (cell type enhanced, 198.0 nCPM)
- HMCES: (cell type enhanced, 179.1 nCPM)
- SOHLH1: (cell type enhanced, 23.7 nCPM)
- TUBA3D: (group enriched, 593.4 nCPM)
- DNAJC5G: (cell type enhanced, 136.6 nCPM)
- TCEANC2: (cell type enhanced, 58.8 nCPM)
- MAGEB18: (cell type enhanced, 1.8 nCPM)
- BUD23: (cell type enhanced, 723.4 nCPM)
- TDRD6: (group enriched, 67.0 nCPM)
- MORC1: (cell type enhanced, 95.1 nCPM)
- HMMR: (cell type enhanced, 47.6 nCPM)
- GAGE2A: (group enriched, 213.8 nCPM)
- RBM46: (group enriched, 134.3 nCPM)
- KLK15: (cell type enhanced, 15.5 nCPM)
- OR1R1: (group enriched, 4.0 nCPM)
- SLCO6A1: (group enriched, 95.5 nCPM)
- KCTD19: (cell type enhanced, 195.6 nCPM)
- HSPA14 (heat shock protein family A (Hsp70) member 14): (cell type enhanced, 178.9 nCPM)
- RAD51AP1 (RAD51 associated protein 1): (cell type enhanced, 56.0 nCPM)
- KIF20B: (cell type enhanced, 186.7 nCPM)
- PHF7: (cell type enhanced, 680.6 nCPM)
- TDRKH: (cell type enhanced, 61.2 nCPM)
- DCK: (cell type enhanced, 66.3 nCPM)
- ZNF280C: (cell type enhanced, 65.3 nCPM)
- EIF1B: (cell type enhanced, 505.5 nCPM)
- SMC1B: (group enriched, 1348.9 nCPM)
- SEL1L2: (cell type enhanced, 28.3 nCPM)
- DMRTB1: (cell type enhanced, 196.9 nCPM)
- ANKRD18B: (cell type enhanced, 23.5 nCPM)
- CCDC181 (coiled-coil domain containing 181): (cell type enhanced, 121.8 nCPM)
- SOX30: (cell type enhanced, 25.7 nCPM)
- IHO1: (cell type enhanced, 424.7 nCPM)
- CPSF3: (cell type enhanced, 114.7 nCPM)
- MAEL: (cell type enhanced, 327.8 nCPM)
- KIF23: (cell type enhanced, 45.5 nCPM)
- GLB1L: (cell type enhanced, 48.0 nCPM)
- SGO1: (cell type enhanced, 65.6 nCPM)
- TSPY10: (group enriched, 3.8 nCPM)
- TERB1: (cell type enriched, 369.8 nCPM)
- DAXX: (cell type enhanced, 48.7 nCPM)
- CENPE: (cell type enhanced, 95.1 nCPM)
- C19orf38: (cell type enhanced, 38.0 nCPM)
- CCDC34: (cell type enhanced, 211.5 nCPM)
- CHAF1A: (cell type enhanced, 156.0 nCPM)
- TFDP3: (group enriched, 26.3 nCPM)
- PSMA8: (group enriched, 288.2 nCPM)
- UBE2T: (cell type enhanced, 137.2 nCPM)
- IQCH: (cell type enhanced, 222.6 nCPM)
- PDCD2L: (cell type enhanced, 33.3 nCPM)
- PRSS21: (cell type enhanced, 305.1 nCPM)
- LY6K: (cell type enhanced, 419.0 nCPM)
- NPB: (cell type enhanced, 14.1 nCPM)
- HDGFL3: (cell type enhanced, 221.3 nCPM)
- DUT: (cell type enhanced, 616.9 nCPM)
- SYCP1: (cell type enriched, 1365.5 nCPM)
- SVBP: (cell type enhanced, 140.0 nCPM)
- PRDM9: (cell type enriched, 72.7 nCPM)
- TUBG1: (cell type enhanced, 292.3 nCPM)
- RFC3: (cell type enhanced, 133.2 nCPM)
- PPP1R42: (cell type enhanced, 125.4 nCPM)
- XRCC2: (cell type enhanced, 41.6 nCPM)
- MAGEA9: (cell type enriched, 2.2 nCPM)
- CRIP3: (cell type enhanced, 4.7 nCPM)
- MAGEB3: (cell type enhanced, 18.6 nCPM)
- PCDHB2: (cell type enhanced, 5.3 nCPM)
- PDCD7: (cell type enhanced, 190.5 nCPM)
- MAGEC2: (group enriched, 111.4 nCPM)
- TSPY8: (cell type enhanced, 3.4 nCPM)
- ZNF534: (cell type enhanced, 12.5 nCPM)
- E2F1 (E2F transcription factor 1): (cell type enhanced, 24.1 nCPM)
- HORMAD2: (group enriched, 237.4 nCPM)
- C21orf58: (cell type enhanced, 104.3 nCPM)
- FAM216A: (group enriched, 153.6 nCPM)
- C9orf43: (cell type enhanced, 61.8 nCPM)
- SLC2A5: (cell type enhanced, 32.5 nCPM)
- DTD1: (cell type enhanced, 128.2 nCPM)
- NBPF3: (cell type enhanced, 46.0 nCPM)
- CATSPERG: (cell type enhanced, 72.8 nCPM)
- MROH2A: (cell type enhanced, 2.1 nCPM)
- TINF2: (cell type enhanced, 14.5 nCPM)
- AP4M1: (cell type enhanced, 78.9 nCPM)
- PRC1: (cell type enhanced, 72.6 nCPM)
- TRAV3: (cell type enhanced, 2.5 nCPM)
- DPH7: (cell type enriched, 289.2 nCPM)
- HBQ1: (cell type enhanced, 21.2 nCPM)
- POLN: (cell type enhanced, 11.1 nCPM)
- CENPK: (cell type enhanced, 165.0 nCPM)
- RPS4Y2 (ribosomal protein S4 Y-linked 2): (group enriched, 1.7 nCPM)
- TMEM52: (cell type enhanced, 49.8 nCPM)
- C5orf63: (cell type enhanced, 51.9 nCPM)
- ZNF232: (cell type enhanced, 39.2 nCPM)
- CEP19: (cell type enhanced, 43.4 nCPM)
- HASPIN: (cell type enhanced, 3.7 nCPM)
- GPC2 (glypican 2): (cell type enhanced, 11.2 nCPM)
- PFDN6: (cell type enhanced, 131.1 nCPM)
- ADCK5: (cell type enhanced, 27.3 nCPM)
- ERAS: (cell type enhanced, 2.8 nCPM)
- H1-1: (cell type enhanced, 94.1 nCPM)
- TMCO6: (cell type enhanced, 21.9 nCPM)
- RECK: (cell type enhanced, 137.5 nCPM)
- MTRFR: (cell type enhanced, 140.3 nCPM)
- CARD18: (cell type enhanced, 114.9 nCPM)
- REXO5: (cell type enhanced, 331.7 nCPM)
- YEATS4: (cell type enhanced, 360.6 nCPM)
- PAGE2B: (group enriched, 304.7 nCPM)
- RLN1: (cell type enhanced, 2.5 nCPM)
- JADE3: (cell type enhanced, 151.1 nCPM)
- CENPP: (cell type enhanced, 400.2 nCPM)
- TMEM132E: (cell type enhanced, 7.1 nCPM)
- MAGEA1: (group enriched, 43.0 nCPM)
- PEG3: (cell type enhanced, 4.4 nCPM)
- TMEM50B: (cell type enhanced, 146.7 nCPM)
- HMGB2: (cell type enhanced, 646.4 nCPM)
- HAUS5: (cell type enriched, 119.3 nCPM)
- CENPL: (cell type enhanced, 45.8 nCPM)
- CKS2: (cell type enhanced, 577.8 nCPM)
- RNF17: (group enriched, 131.8 nCPM)
- RMI2: (cell type enhanced, 102.2 nCPM)
- SUPT20HL2: (cell type enhanced, 22.5 nCPM)
- HYLS1: (cell type enhanced, 67.7 nCPM)
- TEX101: (cell type enriched, 1013.1 nCPM)
- SNX16 (sorting nexin 16): (cell type enhanced, 87.0 nCPM)
- NLRP1: (cell type enhanced, 235.7 nCPM)
- EFCAB5: (group enriched, 61.8 nCPM)
- CCT6B: (cell type enhanced, 148.0 nCPM)
- IFT56: (cell type enhanced, 85.2 nCPM)
- INSRR: (cell type enhanced, 24.6 nCPM)
- TAF1L: (cell type enhanced, 2.7 nCPM)
- GJC1: (cell type enhanced, 35.0 nCPM)
- ZNF496: (cell type enhanced, 71.3 nCPM)
- NAE1 (NEDD8 activating enzyme E1 subunit 1): (cell type enhanced, 213.6 nCPM)
- PALB2: (cell type enhanced, 39.5 nCPM)
- ZNF722: (cell type enhanced, 8.1 nCPM)
- GAGE12H: (group enriched, 2.6 nCPM)
- SPAG6: (cell type enhanced, 430.2 nCPM)
- SKA1: (cell type enhanced, 1.6 nCPM)
- TPX2: (cell type enhanced, 120.7 nCPM)
- RUMY4: (cell type enhanced, 13.5 nCPM)
- PPP4R3C: (group enriched, 18.3 nCPM)
- PRIM1: (cell type enhanced, 165.1 nCPM)
- PIDD1: (cell type enhanced, 36.6 nCPM)
- SDF2L1: (cell type enhanced, 359.2 nCPM)
- TP53I13: (cell type enhanced, 33.7 nCPM)
- GPR63: (cell type enhanced, 38.8 nCPM)
- ZNF280B: (cell type enhanced, 16.8 nCPM)
- TBCCD1: (cell type enhanced, 58.9 nCPM)
- CHID1: (cell type enhanced, 251.8 nCPM)
- RELL2: (cell type enhanced, 18.1 nCPM)
- DGAT2: (cell type enhanced, 66.6 nCPM)
- CTXND2: (cell type enhanced, 2.6 nCPM)
- WDCP: (cell type enhanced, 17.7 nCPM)
- ANKRD31: (cell type enriched, 244.2 nCPM)
- SNRNP40: (cell type enhanced, 164.7 nCPM)
- TTK: (cell type enhanced, 51.3 nCPM)
- DIAPH3: (cell type enhanced, 135.7 nCPM)
- ETV7: (cell type enhanced, 17.1 nCPM)
- PIK3R3 (phosphoinositide-3-kinase regulatory subunit 3): (cell type enhanced, 27.3 nCPM)
- NMUR1: (cell type enhanced, 5.8 nCPM)
- WDR62: (cell type enhanced, 107.3 nCPM)
- ANKRD30B: (cell type enhanced, 79.0 nCPM)
- WDHD1: (cell type enhanced, 67.2 nCPM)
- SPRYD7: (cell type enhanced, 105.1 nCPM)
- CD19: (cell type enhanced, 7.7 nCPM)
- TSPY3: (group enriched, 2.9 nCPM)
- GPN3: (cell type enhanced, 139.9 nCPM)
- POTED: (cell type enhanced, 2.9 nCPM)
- DLL3 (delta like canonical Notch ligand 3): (cell type enhanced, 17.3 nCPM)
- MAGEA4: (cell type enhanced, 74.4 nCPM)
- MCM8: (cell type enhanced, 8.9 nCPM)
- DCAF4L2: (group enriched, 69.4 nCPM)
- TIGD3: (cell type enriched, 42.9 nCPM)
- USP1: (cell type enhanced, 257.7 nCPM)
- GTF2A2: (cell type enhanced, 457.5 nCPM)
- SPO11: (cell type enriched, 108.7 nCPM)
- TMIE: (cell type enhanced, 4.5 nCPM)
- POLE: (cell type enhanced, 97.0 nCPM)
- IFT70B: (cell type enhanced, 15.3 nCPM)
- NUF2: (cell type enhanced, 159.2 nCPM)
- SRR: (group enriched, 44.4 nCPM)
- ZNF324B: (cell type enhanced, 10.7 nCPM)
- KIF1A: (cell type enhanced, 132.7 nCPM)
- ANKRD62: (cell type enhanced, 105.0 nCPM)
- MATN4: (cell type enhanced, 4.1 nCPM)
- A3GALT2: (cell type enhanced, 18.7 nCPM)
- WDR31: (cell type enhanced, 67.1 nCPM)
- VCX2: (group enriched, 278.3 nCPM)
- RRM1 (ribonucleotide reductase catalytic subunit M1): (cell type enhanced, 167.9 nCPM)
- ZNF560: (cell type enhanced, 22.7 nCPM)
- SLC25A31: (cell type enhanced, 167.1 nCPM)
- ANHX: (group enriched, 17.8 nCPM)
- MIS18A: (cell type enhanced, 120.7 nCPM)
- EIF5B: (cell type enhanced, 751.1 nCPM)
- PCGF6: (cell type enhanced, 114.2 nCPM)
- TMEM116: (cell type enhanced, 145.9 nCPM)
- OR2C3: (cell type enhanced, 7.6 nCPM)
- MAGEB2: (cell type enhanced, 33.4 nCPM)
- IL13RA2: (cell type enhanced, 42.6 nCPM)
- CCDC152: (cell type enhanced, 164.3 nCPM)
- RNF212B: (group enriched, 155.1 nCPM)
- CENPV: (cell type enhanced, 130.1 nCPM)
- C5orf34: (cell type enhanced, 32.7 nCPM)
- COX6B2: (cell type enhanced, 27.6 nCPM)
- RGPD1: (cell type enhanced, 16.4 nCPM)
- MAGEA9B: (cell type enriched, 48.3 nCPM)
- RBM44: (cell type enhanced, 123.1 nCPM)
- CCDC175: (cell type enhanced, 70.2 nCPM)
- RWDD2B: (cell type enhanced, 39.8 nCPM)
- DAZ1: (cell type enhanced, 1.2 nCPM)
- TRIML2: (cell type enhanced, 23.8 nCPM)
- RACGAP1: (cell type enhanced, 89.8 nCPM)
- CLSPN: (cell type enhanced, 583.4 nCPM)
- WDR90: (cell type enhanced, 36.5 nCPM)
- ATAD2: (cell type enhanced, 168.5 nCPM)
- SLC6A16: (cell type enhanced, 179.7 nCPM)
- ZNF454: (cell type enhanced, 28.9 nCPM)
- C18orf54: (cell type enhanced, 47.7 nCPM)
- PCDHA1: (cell type enhanced, 2.2 nCPM)
- ZNF34: (cell type enhanced, 33.4 nCPM)
- CT45A10: (group enriched, 33.4 nCPM)
- TDRD10: (cell type enhanced, 84.4 nCPM)
- MAPDA: (cell type enhanced, 153.2 nCPM)
- PRR20G: (group enriched, 81.4 nCPM)
- ZNF676: (cell type enhanced, 15.6 nCPM)
- CDCA4: (cell type enhanced, 66.2 nCPM)
- CFAP300: (group enriched, 171.6 nCPM)
- HOXD8: (cell type enhanced, 52.2 nCPM)
- POTEC: (cell type enhanced, 24.1 nCPM)
- SPDYA: (cell type enhanced, 497.4 nCPM)
- BSCL2: (cell type enhanced, 4.5 nCPM)
- CCDC15: (cell type enhanced, 120.4 nCPM)
- IQCB1: (cell type enhanced, 274.6 nCPM)
- MAGEA6 (MAGE family member A6): (group enriched, 44.0 nCPM)
- BTG4: (cell type enhanced, 33.5 nCPM)
- REDIC1: (cell type enhanced, 73.1 nCPM)
- MAP7D2: (cell type enhanced, 111.8 nCPM)
- ZNF75A: (cell type enhanced, 117.8 nCPM)
- TMEM17: (cell type enhanced, 39.8 nCPM)
- PRSS38: (cell type enriched, 46.9 nCPM)
- GRK4: (cell type enhanced, 182.6 nCPM)
- ABCC12: (cell type enhanced, 2.3 nCPM)
- HROB: (cell type enhanced, 14.7 nCPM)
- EXOSC9: (cell type enhanced, 106.0 nCPM)
- LIPT2: (cell type enhanced, 28.8 nCPM)
- CDCA3: (cell type enhanced, 42.2 nCPM)
- CEP78: (cell type enhanced, 110.7 nCPM)
- GLIPR1L2: (group enriched, 153.2 nCPM)
- CKAP2L: (cell type enhanced, 42.7 nCPM)
- FBXO43: (cell type enhanced, 38.8 nCPM)
- C5orf58: (group enriched, 1120.6 nCPM)
- OR56A3: (cell type enhanced, 2.4 nCPM)
- MSH4: (cell type enhanced, 81.5 nCPM)
- MAGEB16: (group enriched, 10.5 nCPM)
- RFWD3: (cell type enhanced, 117.2 nCPM)
- NPTX2: (group enriched, 165.9 nCPM)
- SPATA22: (cell type enhanced, 482.7 nCPM)
- TRIP13 (thyroid hormone receptor interactor 13): (cell type enhanced, 115.3 nCPM)
- FAM9B: (cell type enhanced, 167.5 nCPM)
- PAGE1: (group enriched, 268.4 nCPM)
- CXorf49C: (group enriched, 18.5 nCPM)
- AURKC: (cell type enhanced, 34.4 nCPM)
- RIC8A: (cell type enhanced, 92.1 nCPM)
- TDRD15: (cell type enhanced, 39.9 nCPM)
- ECT2: (cell type enhanced, 61.0 nCPM)
- MAGEB6B: (cell type enriched, 5.5 nCPM)
- ACTL6A (actin like 6A): (cell type enhanced, 191.9 nCPM)
- TDRD9: (cell type enhanced, 131.1 nCPM)
- MAGEB1: (group enriched, 16.7 nCPM)
- EIF2S1: (cell type enhanced, 211.1 nCPM)
- ZBTB39: (cell type enhanced, 15.5 nCPM)
- RGPD3: (cell type enhanced, 8.5 nCPM)
- TP53TG3D: (cell type enhanced, 20.2 nCPM)
- MYBL1: (cell type enhanced, 49.4 nCPM)
- CCDC18: (cell type enhanced, 225.0 nCPM)
- VPS33B (VPS33B late endosome and lysosome associated): (cell type enhanced, 2.7 nCPM)
- IQCC: (cell type enhanced, 22.3 nCPM)
- DDIAS (DNA damage induced apoptosis suppressor): (cell type enhanced, 21.4 nCPM)
- FOXP3: (cell type enhanced, 1.6 nCPM)
- GINS1: (cell type enhanced, 66.1 nCPM)
- HPSE2: (cell type enhanced, 386.7 nCPM)
- ACKR2 (atypical chemokine receptor 2): (cell type enhanced, 6.5 nCPM)
- DBF4B: (cell type enhanced, 90.9 nCPM)
- ZNF446: (cell type enhanced, 46.3 nCPM)
- TPTE: (cell type enhanced, 16.0 nCPM)
- ZNF544: (cell type enhanced, 26.1 nCPM)
- TRIM60: (cell type enhanced, 16.9 nCPM)
- CPAP (centrosome assembly and centriole elongation protein): (cell type enhanced, 80.1 nCPM)
- C17orf75: (cell type enhanced, 84.9 nCPM)
- C9orf40: (cell type enhanced, 31.6 nCPM)
- ZNF541: (cell type enhanced, 163.9 nCPM)
- BRME1: (cell type enhanced, 17.2 nCPM)
- DDX4: (cell type enhanced, 289.6 nCPM)
- C4orf46: (cell type enhanced, 43.9 nCPM)
- SIVA1: (cell type enhanced, 419.9 nCPM)
- ARHGEF33: (cell type enhanced, 41.4 nCPM)
- IMPACT: (cell type enhanced, 95.7 nCPM)
- TIMM29 (translocase of inner mitochondrial membrane 29): (cell type enhanced, 124.3 nCPM)
- S100PBP: (cell type enhanced, 211.3 nCPM)
